Set: Brain - Substantia Nigra Female 40-49
Species: Homo sapiens
Database: Enrichr library GTEx Tissues V8 2023
Set type: genes expressed above or below average in a tissue or tissue sample
Resource: https://gtexportal.org/home/

Up-regulated or higher (100):
- ANKRD40 (ankyrin repeat domain 40)
- ANLN (anillin, actin binding protein)
- APLP1 (amyloid beta precursor like protein 1)
- BACE1 (beta-secretase 1)
- BCAS1 (brain enriched myelin associated protein 1)
- CA14 (carbonic anhydrase 14)
- CARNS1 (carnosine synthase 1)
- CDK18 (cyclin dependent kinase 18)
- CHADL (chondroadherin like)
- CHRM5 (cholinergic receptor muscarinic 5)
- CHRNB3 (cholinergic receptor nicotinic beta 3 subunit)
- CHST6 (carbohydrate sulfotransferase 6)
- CLDND1 (claudin domain containing 1)
- CMTM5 (CKLF like MARVEL transmembrane domain containing 5)
- CNDP1 (carnosine dipeptidase 1)
- CNP (2',3'-cyclic nucleotide 3' phosphodiesterase)
- CNTN2 (contactin 2)
- CNTNAP4 (contactin associated protein family member 4)
- CTNNA3 (catenin alpha 3)
- DBNDD2 (dysbindin domain containing 2)
- DNER (delta/notch like EGF repeat containing)
- DPYSL5 (dihydropyrimidinase like 5)
- DYNC1LI2 (dynein cytoplasmic 1 light intermediate chain 2)
- ENPP6 (ectonucleotide pyrophosphatase/phosphodiesterase 6)
- ERMN (ermin)
- FEZ1 (fasciculation and elongation protein zeta 1)
- FGF1 (fibroblast growth factor 1)
- FMNL2 (formin like 2)
- FOXB1 (forkhead box B1)
- GJC2 (gap junction protein gamma 2)
- GPR37 (G protein-coupled receptor 37)
- HAPLN2 (hyaluronan and proteoglycan link protein 2)
- HIPK2 (homeodomain interacting protein kinase 2)
- HOXD1 (homeobox D1)
- KCNE5 (potassium voltage-gated channel subfamily E regulatory subunit 5)
- KCNJ10 (potassium inwardly rectifying channel subfamily J member 10)
- KIF6 (kinesin family member 6)
- KLHL1 (kelch like family member 1)
- KLK6 (kallikrein related peptidase 6)
- LHPP (phospholysine phosphohistidine inorganic pyrophosphate phosphatase)
- LLGL1 (LLGL scribble cell polarity complex component 1)
- LPAR1 (lysophosphatidic acid receptor 1)
- LUZP2 (leucine zipper protein 2)
- MAG (myelin associated glycoprotein)
- MARCKSL1 (MARCKS like 1)
- MBP (myelin basic protein)
- MFRP (membrane frizzled-related protein)
- MKRN3 (makorin ring finger protein 3)
- MOBP (myelin associated oligodendrocyte basic protein)
- MOG (myelin oligodendrocyte glycoprotein)
- MRGPRE (MAS related GPR family member E)
- MTURN (maturin, neural progenitor differentiation regulator homolog)
- MVB12B (multivesicular body subunit 12B)
- NDST4 (N-deacetylase and N-sulfotransferase 4)
- NIPA1 (NIPA magnesium transporter 1)
- NKAIN2 (sodium/potassium transporting ATPase interacting 2)
- NKX2-2 (NK2 homeobox 2)
- NKX6-2 (NK6 homeobox 2)
- OLIG1 (oligodendrocyte transcription factor 1)
- PAIP2B (poly(A) binding protein interacting protein 2B)
- PAQR6 (progestin and adipoQ receptor family member 6)
- PAQR8 (progestin and adipoQ receptor family member 8)
- PCSK6 (proprotein convertase subtilisin/kexin type 6)
- PEX5L (peroxisomal biogenesis factor 5 like)
- PIP4K2A (phosphatidylinositol-5-phosphate 4-kinase type 2 alpha)
- PKP4 (plakophilin 4)
- PLEKHB1 (pleckstrin homology domain containing B1)
- PLP1 (proteolipid protein 1)
- POU4F2 (POU class 4 homeobox 2)
- PRRG1 (proline rich and Gla domain 1)
- QDPR (quinoid dihydropteridine reductase)
- RASSF2 (Ras association domain family member 2)
- RFTN2 (raftlin family member 2)
- RND2 (Rho family GTPase 2)
- RNF141 (ring finger protein 141)
- RPE65 (retinoid isomerohydrolase RPE65)
- S100B (S100 calcium binding protein B)
- SEC14L5 (SEC14 like lipid binding 5)
- SEMA4D (semaphorin 4D)
- SHTN1 (shootin 1)
- SLAIN1 (SLAIN family member 1)
- SLC10A4 (solute carrier family 10 member 4)
- SLC5A11 (solute carrier family 5 member 11)
- SLC6A11 (solute carrier family 6 member 11)
- SLC6A3 (solute carrier family 6 member 3)
- SLCO1A2 (solute carrier organic anion transporter family member 1A2)
- SPOCK3 (SPARC (osteonectin), cwcv and kazal like domains proteoglycan 3)
- STMN4 (stathmin 4)
- SYNJ2 (synaptojanin 2)
- TBC1D12 (TBC1 domain family member 12)
- TMEM144 (transmembrane protein 144)
- TMEM229A (transmembrane protein 229A)
- TP53INP2 (tumor protein p53 inducible nuclear protein 2)
- TRAK2 (trafficking kinesin protein 2)
- TRIL (TLR4 interactor with leucine rich repeats)
- TRIM41 (tripartite motif containing 41)
- TSC22D4 (TSC22 domain family member 4)
- TTYH2 (tweety family member 2)
- UGT8 (UDP glycosyltransferase 8)
- ZNF488 (zinc finger protein 488)
